Organism: Homo sapiens
Source: Harmonizome dataset GO Biological Process Annotations 2025
Set type: biological process
Association: gene-biological process associations from curated gene annotations
Measurement: association by literature curation

Genes (248):
TEKT2, TMEM80, TCTN3, ZNF367, CFAP47, NPHP3, FAM161A, LRGUK, PTPN23, CCDC15, DCTN1, AVIL, DYNC2LI1, SCLT1, DNAH5, RPGR, POC1B, CPAP, IFT43, EHD4, ADAMTSL4-AS2, SEPTIN7, IFT122, IFT56, CEP250,
CC2D2A, DNAAF3, PLA2G3, LINC02610, WDR44, ARF4, GORAB, PLK4, CFAP20, SPACA9, ERICH3, TBC1D32, PIERCE2, CEP290, TMEM216, SPAG16, TOGARAM1, ZMYND10, BBS10, ALPK1, NEK1, CCDC39, ABLIM3, TEKT3, NUDCD3,
TTBK2, AHI1, CCNO, TCTN1, TTC8, IFT70B, B9D2, TEKT4, CEP83, KIF27, RPGRIP1, DISC1, POC1A, CDC14A, FBXW8, BBS4, BBS2, DZIP1L, PIERCE1, ACTR2, INTU, PCM1, MKKS, CEP89, TXNDC15,
TEKT5, RILPL2, UBXN10, MICALL1, BBOF1, IFT57, DRC2, RABL2B, MAPRE2, DYNC2I1, WDR19, DNAAF1, DYNC2I2, ACTR3, TMEM237, SNAP29, EHD1, CCDC66, IFT172, FHDC1, DNMBP, SNX10, CPLANE1, HYLS1, TMEM17,
IFT27, DYNC2H1, RFX2, BBS1, ENKD1, FAM149B1, ARL6, CCDC28B, CFAP46, DRC4, BBS7, TTLL8, CCDC40, CCDC13, TMEM231, CCDC57, TRAPPC14, IFT52, ABLIM1, IFT25, WDR90, RSPH1, SPATA6, OFD1, PCNT,
SPAG17, STK36, WDR35, TMEM107, PIBF1, KIF24, CEP41, RSPH4A, RSPH9, HDAC6, CEP126, TBC1D31, E2F4, WDR11, IFT46, CFAP221, CEP162, ABCC4, PTPDC1, IFT54, PTPMT1, IQCB1, IFT140, SEPTIN2, EHD2,
FLNA, OCRL, HOATZ, CFAP54, WDPCP, BBIP1, CEP131, TTLL3, RFX3, MCIDAS, UNC119B, FUZ, IFT88, CDC14C, KIAA0586, C2CD3, MKS1, TTC21B, EHD3, RPGRIP1L, ALPK3, FNBP1L, SSX2IP, BBS9, NME8,
CEP164, CSNK1D, ATAT1, DMD, CFAP70, DZIP1, ATP6V0D1, IFT22, FBF1, MACIR, ASAP1, CEP20, DNAAF11, CFAP53, PARVA, PTGES2, TCTN2, RSPH6A, IQUB, RAB8B, DYNLT2B, ARL13B, DYNLL1, CEP70, NUDT19,
TTC39C, RILPL1, CFAP74, KIF3A, VANGL2, RAB34, BBS5, CIBAR2, DCDC2, TMEM67, CEP19, RAB17, CFAP58, CILK1, CFAP206, KIAA0753, USP9X, CIBAR1, ATP6V1D, DNAI2, IFT38, RAB23, ARMC9, NOTCH1, IFT81,
RAB8A, CFAP161, IFT20, CFAP43, RP1L1, TEKT1, CC2D2B, ARL13A, TMEM138, IFT80, FOXJ1, B9D1, CPLANE2, JHY, KIF3B, RAB3IP, GSN, ARL3, CFAP298, GALNT11, PRICKLE1, RAB1A, IFT74

Set: cilium assembly
The assembly of a cilium, a specialized eukaryotic organelle that consists of a filiform extrusion of the cell surface. Each cilium is bounded by an extrusion of the cytoplasmic membrane, and contains a regular longitudinal array of microtubules, anchored basally in a centriole. (Gene Ontology, GO_0042384)
Link: http://amigo.geneontology.org/amigo/term/GO:0060271
